Abnormal Seminiferous Tubule Morphology MP:0002216
Mus musculus, Enrichr library MGI Mammalian Phenotype Level 4 2024

Set type: genes associated with a phenotype
Resource: http://www.informatics.jax.org/

Genes (173):
Abca1 Acvr2a Adgrg1 Adra1b Agbl5 Agps Akap9 Alk Alkbh1 Alkbh5 Alms1 Apaf1 Apex1 Ar Arb2a Arhgdia Atm Bax Bcl2l2 Bmp4 Brd4 Brdt Brip1 Brme1 Bsg
C14ORF39 Cbx3 Ccnb1ip1 Ccne2 Cd59a Cdk2 Cdk4 Cep250 Cfap65 Cfap69 Chd7 Clcn2 Cldn11 Creb3l4 Cry1 Csnk1g2 Ctsl CYCTP Cyp11a1 Cyp19a1 DAZ1 Dhh Dmc1 Dmrt1 Dmrtb1
Dpy19l2 Ebf2 Egr4 Elmo1 Esr1 Fancc Fancd2 Fance Fancg Fancl Fancm Fbxo38 Fndc3a Fos Fshr Fyn Galnt3 Gamt Ggnbp2 Gja1 Gmnc Gnpat Gnrhr Hadh Hip1
Hmga1 Hmgb2 Hsd17b4 Hsf2 Hspa4 Hspbp1 Inhba Jam3 Jund Kash5 Katnal1 Kcnj6 Kdm3a Kif18a Kit Kitl Kl Klhl10 Knstrn Kpna6 Lama2 Lancl1 Lgals3 Lhcgr M1ap
Mad2l2 Map7 Mcm9 Mcph1 Mei4 Mex3b Mlx Nanos2 Ncoa2 Ndufa13 Nfe2l2 Nkd1 Npepps Ocln Otx1 Pafah1b1 Patz1 Pepd Phf13 Pik3cb Piwil4 Pms2 Poc1a Pot1a Ppp1cc
PRDM7 Prokr2 Prss50 Pten Ptp4a2 Rad50 Rad51c Ranbp9 Rapgef6 Rbp1 Rec114 Rec8 Rimklb Rln1 Ror2 Rxrb Sbf1 Scaper Scmh1 Serpina5 Setx SIAH1 Sirt1 Slc19a1 Sohlh1
Sox2 Sox3 Spink2 Spo11 Stx2 Sult1e1 Taf7l Tafazzin Tas1r1 Tbpl1 Tcfl5 Tdrd12 Tex19.1 THUMPD3-AS1 Trip13 Usp2 Usp26 Vrk1 Wdr48 Wdr62 Wfs1 Zfp148 ZNF384
